GO term: artery development
Species: Bos taurus
Database: Gene Ontology annotations
Description: The progression of the artery over time, from its initial formation to the mature structure. An artery is a blood vessel that carries blood away from the heart to a capillary bed.
Identifier: GO:0060840
Parent terms: is a blood vessel development
Child terms with annotated genes: aorta development (16); artery morphogenesis (25)
Aspect: biological process
Evidence codes: IEA electronic annotation

Genes annotated directly: involved in, IEA (4):
- ACVRL1 (activin A receptor like type 1)
- SCN11A (sodium voltage-gated channel alpha subunit 11)
- HOXA1 (homeobox A1)
- BMPR2 (bone morphogenetic protein receptor type 2)

Further genes annotated to more specific terms (26):
EDNRA, PDGFRB, NGFR, EDN1, NOG, PROX1, LDLR, TBX2, JAG1, HES1, STRA6, SMAD7, NKX3-1, LRP2, EGR2, FOXH1, FOXF1, NOTCH1, CHRD, HPGD, ENG, EFEMP2, ROBO2, BMP4, GJA5,
MYLK
